error-prone translesion synthesis
Homo sapiens, miEAA, miRPathDB GO Biological process mature

microRNAs (9):
hsa-miR-301a-3p, hsa-miR-301b-3p, hsa-miR-454-3p, hsa-miR-93-5p, hsa-miR-130b-3p, hsa-miR-615-3p, hsa-miR-130a-3p, hsa-miR-3666, hsa-miR-4295
